Compound: PD227710
Species: Homo sapiens
Database: Probes & Drugs

Targets (5):
- ALDH1A1 (aldehyde dehydrogenase 1 family member A1): biochemical pActivity 4.6
- KMT2A (lysine methyltransferase 2A): biochemical pActivity 4.4
- L3MBTL1 (L3MBTL histone methyl-lysine binding protein 1): biochemical pActivity 4.85
- MEN1 (menin 1): biochemical pActivity 4.4
- RORC (RAR related orphan receptor C): biochemical pActivity 4.95
